Organism: Candidozyma auris
Source: Gene Ontology annotations
Aspect: molecular function
Evidence codes: IEA electronic annotation

Genes annotated directly (1):
- CJI97_004286: enables, IEA

GO term: phospho-N-acetylmuramoyl-pentapeptide-transferase activity
Catalysis of the reaction: di-trans,octa-cis-undecaprenyl phosphate + UDP-N-acetyl-alpha-D-muramoyl-L-alanyl-gamma-D-glutamyl-L-lysyl-D-alanyl-D-alanine = Mur2Ac(oyl-L-Ala-gamma-D-Glu-L-Lys-D-Ala-D-Ala)-di-trans,octa-cis-undecaprenyl diphosphate + UMP.
Identifier: GO:0008963
Parent terms: is a phosphotransferase activity, for other substituted phosphate groups
